Organism: Homo sapiens
Source: Enrichr library BioPlex 2017
Set type: proteins that physically interact with the named protein or belong to its complex
Resource: http://bioplex.hms.harvard.edu/

Genes (17):
PCDHB16, B3GNT1, GPR21, CD244, HLA-DQA1, ZNRF4, CHRNA9, POLR2E, ENTREP3, RNF19B, CHRND, PCDHAC2, C3AR1, PCDHB11, LRRN1, CDH5, HTR3A

Set: ST7
